Organism: Rattus norvegicus
Source: Gene Ontology annotations
Aspect: molecular function
Evidence codes: IBA biological aspect of ancestor; IEA electronic annotation; ISO sequence orthology; ISS sequence or structural similarity

Genes annotated directly (1):
- Enoph1 (enolase-phosphatase 1): enables, IEA; ISS; IBA; ISO

GO term: acireductone synthase activity
Catalysis of the reactions:5-methylsulfanyl-2,3-dioxopentyl phosphate + H2O = 1,2-dihydroxy-5-(methylsulfanyl)pent-1-en-3-one + phosphate.
Identifier: GO:0043874
Parent terms: is a phosphatase activity
